Organism: Homo sapiens
Source: Rat Genome Database disease ontology annotations
Evidence codes: EXP inferred from experiment; IAGP association of genotype and phenotype; ISS sequence or structural similarity

Genes annotated directly (1):
- FGFR3 (fibroblast growth factor receptor 3): EXP from CTD; IAGP from OMIM; IAGP from ClinVar PMID:10; 21 more

Disease: hypochondroplasia
An osteochondrodysplasia that has material basis in mutation in the FGFR3 gene which affects ossification of cartilage and results in short limb dwarfism.
Identifier: DOID:0080041
Synonyms: HCH; hypochondrodysplasia
Parent terms: is a autosomal dominant disease; is a osteochondrodysplasia; is a Congenital Limb Deformities; is a Lordosis; is a Dwarfism
